Gallus sp.: curated Gene Ontology annotations
Source: UniProt-GOA
Evidence codes: IPI physical interaction; NAS non-traceable author statement

epithelial to mesenchymal transition (biological process, GO:0001837)
- Slug (Zinc finger protein SNAI2): involved in, NAS PMID:9165129

neural crest formation (biological process, GO:0014029)
- Slug: involved in, NAS PMID:9165129

DNA-binding transcription factor activity (molecular function, GO:0003700)
- Slug: enables, NAS PMID:7513443

phosphoprotein binding (molecular function, GO:0051219)
- Slug: enables, IPI with UniProtKB:P48434 PMID:23382206

transcription factor binding (molecular function, GO:0008134)
- Slug: enables, IPI with UniProtKB:P48434 PMID:23382206

zinc ion binding (molecular function, GO:0008270)
- Slug: enables, NAS PMID:7513443
